Organism: Homo sapiens
Source: Probes & Drugs

Targets (4):
- OPRD1 (opioid receptor delta 1): cellular pActivity 6.03
- OPRK1 (opioid receptor kappa 1): biochemical pActivity 6.49; cellular pActivity 6.5
- OPRL1 (opioid related nociceptin receptor 1): cellular pActivity 8.46
- OPRM1 (opioid receptor mu 1): cellular pActivity 6.38

Compound: PD091277
